# tRNA pseudouridine(38-40) synthase activity

Organism: Xenopus laevis
Source: Gene Ontology annotations
Aspect: molecular function
Evidence codes: IEA electronic annotation; ISS sequence or structural similarity

Catalysis of the reaction: uridine(38/39/40) in tRNA = pseudouridine(38/39/40) in tRNA. Modifies uridine(38), uridine(39) and/or uridine(40) in tRNA.

Genes annotated directly (2):
- pus1.S (pseudouridylate synthase 1 S homeolog): enables, IEA
- pusl1.L (pseudouridine synthase like 1 L homeolog): enables, IEA; ISS

Identifier: GO:0160147
Synonyms: PSUI activity; tRNA pseudouridylate synthase
Parent terms: is a tRNA pseudouridine synthase activity
